Organism: Homo sapiens
Source: MSigDB 2026.2.Hs, Human Phenotype Ontology

Members (19):
- PRKCD (protein kinase C delta)
- LAT (linker for activation of T cells)
- CD27 (CD27 molecule)
- MAGT1 (magnesium transporter 1)
- IKZF3 (IKAROS family zinc finger 3)
- CD28 (CD28 molecule)
- PGM3 (phosphoglucomutase 3)
- DEF6 (DEF6 guanine nucleotide exchange factor)
- TET2 (tet methylcytosine dioxygenase 2)
- TNFRSF9 (TNF receptor superfamily member 9)
- TOM1 (target of myb1 membrane trafficking protein)
- STK4 (serine/threonine kinase 4)
- ITPR3 (inositol 1,4,5-trisphosphate receptor type 3)
- ITK (IL2 inducible T cell kinase)
- IRF4 (interferon regulatory factor 4)
- IL27RA (interleukin 27 receptor subunit alpha)
- PIK3R1 (phosphoinositide-3-kinase regulatory subunit 1)
- TRAC (T cell receptor alpha constant)
- FLT3LG (fms related receptor tyrosine kinase 3 ligand)

Gene list: HP_PERSISTENT_EBV_VIREMIA
Persistent EBV viremia. Persistent or recurrent detection of Epstein-Barr virus (EBV) in the blood that occurs in the context of unusual susceptibility to infection. []
Exact source: HP:0020072
